# CREM (cAMP responsive element modulator) (part 2 of 4)

Organism: Homo sapiens
Source: TFLink, small- and large-scale evidence

Targets, continued:
EFCAB11, EFCAB12, EFCAB13, EFCAB14, EFCAB6, EFCAB7, EFEMP2, EFHB, EFHC1, EFHC2, EFHD1, EFHD2, EFL1, EFNA1, EFNA3, EFNA4, EFNA5, EFNB2, EFR3A, EFR3B, EFTUD2, EGFL7, EGLN1, EGLN2, EGLN3,
EGR1, EGR2, EGR3, EGR4, EHBP1, EHBP1L1, EHD1, EHD2, EHD3, EHD4, EHF, EHHADH, EHMT1, EHMT2, EI24, EID1, EID2, EID2B, EID3, EIF1, EIF1AD, EIF1AX, EIF1AY, EIF1B, EIF2A,
EIF2AK1, EIF2AK2, EIF2AK3, EIF2AK4, EIF2B1, EIF2B2, EIF2B3, EIF2B4, EIF2B5, EIF2D, EIF2S1, EIF2S2, EIF2S3, EIF3A, EIF3B, EIF3D, EIF3E, EIF3F, EIF3G, EIF3H, EIF3I, EIF3J, EIF3K, EIF3L, EIF3M,
EIF4A1, EIF4A2, EIF4A3, EIF4B, EIF4E, EIF4E1B, EIF4E2, EIF4EBP1, EIF4EBP2, EIF4EBP3, EIF4ENIF1, EIF4G1, EIF4G2, EIF4G3, EIF4H, EIF5, EIF5A, EIF5A2, EIF5B, EIF6, EIPR1, ELAC1, ELAC2, ELAPOR1, ELAPOR2,
ELAVL1, ELAVL3, ELF1, ELF2, ELF3, ELF4, ELK1, ELK3, ELK4, ELL, ELL2, ELL3, ELMO1, ELMO2, ELMOD2, ELMOD3, ELN, ELOA, ELOB, ELOC, ELOF1, ELOVL1, ELOVL2, ELOVL3, ELOVL5,
ELOVL6, ELOVL7, ELP1, ELP2, ELP3, ELP4, ELP5, ELP6, EMB, EMC1, EMC10, EMC2, EMC3, EMC4, EMC6, EMC7, EMC8, EMC9, EMD, EME1, EME2, EMG1, EMILIN1, EMILIN2, EML2,
EML3, EML4, EML5, EML6, EMP2, EMP3, EMSY, EMX1, EMX2, EN1, EN2, ENAH, ENAM, ENC1, ENDOD1, ENDOG, ENDOV, ENGASE, ENKD1, ENKUR, ENO1, ENO3, ENO4, ENOPH1, ENOSF1,
ENOX2, ENPP1, ENPP3, ENPP4, ENPP5, ENPP7, ENSA, ENTPD1, ENTPD2, ENTPD4, ENTPD5, ENTPD6, ENTPD7, ENTR1, ENTREP3, ENY2, EOGT, EOLA1, EOLA2, EP300, EP400, EP400P1, EPAS1, EPB41, EPB41L2,
EPB41L4A, EPB41L4B, EPB41L5, EPB42, EPC1, EPC2, EPDR1, EPG5, EPHA10, EPHA2, EPHA4, EPHB1, EPHB3, EPHB4, EPHB6, EPHX1, EPHX2, EPHX3, EPM2A, EPM2AIP1, EPN1, EPO, EPOP, EPOR, EPRS1,
EPS15, EPS15L1, EPS8, EPS8L2, EPSTI1, ERAL1, ERAP1, ERAP2, ERBB2, ERBB3, ERBIN, ERC1, ERC2, ERCC1, ERCC2, ERCC3, ERCC4, ERCC5, ERCC6, ERCC6L, ERCC6L2, ERCC8, ERF, ERFE, ERFL,
ERG28, ERGIC1, ERGIC2, ERGIC3, ERH, ERI1, ERI2, ERI3, ERICH1, ERICH2, ERICH6, ERLEC1, ERLIN1, ERLIN2, ERLN, ERMARD, ERMN, ERMP1, ERN1, ERN2, ERO1A, ERO1B, ERP29, ERP44, ERRFI1,
ERV3-1, ERVK3-1, ESAM, ESCO1, ESCO2, ESD, ESF1, ESPL1, ESPN, ESPNL, ESR2, ESRP1, ESRRA, ESS2, ESYT1, ESYT2, ETAA1, ETF1, ETFA, ETFB, ETFBKMT, ETFDH, ETFRF1, ETHE1, ETNK1,
ETNK2, ETS2, ETV1, ETV2, ETV3, ETV4, ETV5, ETV6, EVA1C, EVI2A, EVI2B, EVI5, EVI5L, EVL, EWSR1, EXD1, EXD2, EXD3, EXO1, EXO5, EXOC1, EXOC1L, EXOC2, EXOC3, EXOC3L1,
EXOC3L2, EXOC3L4, EXOC4, EXOC5, EXOC6B, EXOC7, EXOC8, EXOG, EXOSC1, EXOSC10, EXOSC2, EXOSC3, EXOSC4, EXOSC5, EXOSC6, EXOSC7, EXOSC9, EXPH5, EXT1, EXT2, EXTL2, EXTL3, EYA2, EYA3, EYS,
EZH1, EZH2, EZR, F11, F11R, F12, F13B, F2, F2R, F2RL2, F2RL3, F5, F7, F8, FA2H, FAABTP, FAAH2, FAAP100, FAAP20, FAAP24, FABP1, FABP5, FADD, FADS1, FADS2,
FADS3, FAF1, FAF2, FAH, FAHD1, FAHD2A, FAHD2B, FAIM, FAM107B, FAM110A, FAM111A, FAM111B, FAM114A1, FAM114A2, FAM117A, FAM117B, FAM120A, FAM120AOS, FAM120B, FAM120C, FAM124B, FAM131A, FAM131C, FAM133B, FAM135A,
FAM13A, FAM13B, FAM149B1, FAM156A, FAM161A, FAM161B, FAM162A, FAM162B, FAM167A, FAM168A, FAM168B, FAM170A, FAM171A2, FAM171B, FAM174A, FAM174B, FAM174C, FAM177A1, FAM178B, FAM182B, FAM184A, FAM185A, FAM186A, FAM187A, FAM193A,
FAM193B, FAM199X, FAM204A, FAM20B, FAM20C, FAM216A, FAM217B, FAM218A, FAM219A, FAM219B, FAM220A, FAM221A, FAM221B, FAM222A, FAM222B, FAM227B, FAM228B, FAM229B, FAM234A, FAM234B, FAM241A, FAM241B, FAM24B, FAM32A, FAM3A,
FAM3B, FAM3C, FAM43A, FAM47E, FAM50A, FAM50B, FAM53A, FAM53B, FAM53C, FAM76A, FAM76B, FAM78A, FAM78B, FAM81A, FAM86B1, FAM86B2, FAM86C1P, FAM89A, FAM89B, FAM8A1, FAM91A1, FAM9B, FAN1, FANCA, FANCB,
FANCC, FANCD2, FANCE, FANCG, FANCI, FANCL, FANCM, FANK1, FAR1, FAR2, FARP1, FARP2, FARS2, FARSA, FARSB, FAS, FASLG, FASN, FASTK, FASTKD1, FASTKD2, FASTKD3, FASTKD4, FASTKD5, FAT1,
FAT4, FAU, FAXC, FAXDC2, FBF1, FBH1, FBL, FBLL1, FBLN2, FBN1, FBRS, FBRSL1, FBXL12, FBXL13, FBXL14, FBXL15, FBXL17, FBXL18, FBXL19, FBXL2, FBXL20, FBXL22, FBXL4, FBXL5, FBXL6,
FBXL8, FBXL9P, FBXO10, FBXO11, FBXO15, FBXO16, FBXO17, FBXO2, FBXO21, FBXO22, FBXO24, FBXO25, FBXO28, FBXO3, FBXO30, FBXO31, FBXO32, FBXO33, FBXO34, FBXO36, FBXO38, FBXO4, FBXO41, FBXO42, FBXO44,
FBXO45, FBXO46, FBXO48, FBXO5, FBXO6, FBXO7, FBXO8, FBXO9, FBXW11, FBXW2, FBXW4, FBXW5, FBXW7, FBXW8, FBXW9, FCER2, FCF1, FCGR2A, FCHO1, FCHO2, FCHSD1, FCHSD2, FCMR, FCN3, FCRL4,
FCRL5, FCRLA, FCRLB, FCSK, FDFT1, FDPS, FDX1, FDX2, FDXACB1, FDXR, FECH, FEM1A, FEM1B, FEM1C, FEN1, FER, FERMT2, FERMT3, FERRY3, FES, FEV, FEZ1, FEZ2, FEZF1, FGD2,
FGD4, FGD6, FGF11, FGF14, FGF18, FGF19, FGF2, FGF21, FGF22, FGF5, FGF7, FGF8, FGF9, FGFR1, FGFR1OP2, FGFR3, FGFR4, FGFRL1, FGGY, FGL1, FGR, FH, FHAD1, FHDC1, FHIP1A,
FHIP1B, FHIP2A, FHIP2B, FHIT, FHL2, FHL3, FHL5, FHOD1, FIBCD1, FIBP, FICD, FIG4, FIGNL1, FILIP1L, FIMP1, FIP1L1, FIRRM, FIS1, FITM2, FIZ1, FKBP10, FKBP14, FKBP15, FKBP1A, FKBP1B,
FKBP2, FKBP3, FKBP4, FKBP7, FKBP8, FKBP9, FKBPL, FKSG59, FKTN, FLAD1, FLCN, FLI1, FLII, FLNA, FLNB, FLNC, FLOT1, FLOT2, FLT3, FLT3LG, FLVCR1, FLVCR2, FLYWCH1, FLYWCH2, FMC1,
FMN1, FMNL1, FMNL2, FMNL3, FMO4, FMO5, FMOD, FMR1, FMR1NB, FN1, FN3K, FN3KRP, FNBP1, FNBP1L, FNBP4, FNDC1, FNDC11, FNDC3A, FNDC3B, FNDC8, FNIP1, FNIP2, FNTA, FNTB, FOLR1,
FOLR3, FOS, FOSB, FOSL1, FOSL2, FOXA1, FOXA2, FOXA3, FOXD1, FOXD3, FOXH1, FOXI1, FOXJ2, FOXJ3, FOXK1, FOXK2, FOXL1, FOXL2, FOXL2NB, FOXM1, FOXN1, FOXN2, FOXN3, FOXO1, FOXO3,
FOXO4, FOXO6, FOXP1, FOXP4, FOXQ1, FOXRED1, FOXRED2, FOXS1, FPGS, FPGT, FPR1, FRA10AC1, FRAT1, FRAT2, FRG1, FRMD4A, FRMD5, FRMD6, FRMD8, FRRS1, FRS2, FRS3, FRY, FRYL, FSAF1,
FSCN1, FSCN2, FSD1, FSD1L, FSD2, FSIP1, FSIP2, FSTL3, FSTL5, FTCD, FTCDNL1, FTH1, FTL, FTO, FTSJ1, FTSJ3, FUBP1, FUBP3, FUCA1, FUCA2, FUNDC1, FUNDC2, FUOM, FURIN, FUS,
FUT1, FUT4, FUT5, FUT7, FUZ, FXR1, FXR2, FXYD2, FXYD4, FXYD5, FXYD6, FXYD7, FYB2, FYCO1, FYN, FYRD1, FYTTD1, FZD1, FZD2, FZD3, FZD4, FZD5, FZD7, FZD8, FZD9,
FZR1, G0S2, G2E3, G3BP1, G3BP2, G6PC1, G6PC3, G6PD, GAA, GAB1, GAB2, GAB3, GABARAP, GABARAPL1, GABARAPL2, GABBR1, GABBR2, GABPA, GABPB1, GABPB2, GABRB3, GABRE, GABRQ, GAD1, GADD45A,
GADD45B, GADD45G, GADD45GIP1, GAK, GAL, GAL3ST4, GALC, GALE, GALK2, GALM, GALNS, GALNT1, GALNT10, GALNT11, GALNT12, GALNT18, GALNT2, GALNT3, GALNT4, GALNT5, GALNT7, GALNT8, GALNTL5, GALP, GALT,
GAMT, GAN, GANAB, GANC, GAPDH, GAPDHS, GAPVD1, GAR1, GAREM1, GAREM2, GARIN5A, GARNL3, GARRE1, GARS1, GART, GAS1, GAS2, GAS2L1, GAS2L3, GAS6, GAS7, GATA1, GATA2, GATA3, GATA5,
GATA6, GATAD1, GATAD2A, GATAD2B, GATB, GATC, GATD1, GATM, GBA1, GBA2, GBF1, GBP4, GBX1, GBX2, GCA, GCAT, GCC1, GCC2, GCDH, GCFC2, GCH1, GCHFR, GCK, GCLC, GCLM,
GCN1, GCNT1, GCNT3, GCSAM, GCSH, GDA, GDAP1, GDAP2, GDE1, GDF1, GDF11, GDF15, GDF2, GDF5, GDF9, GDI1, GDI2, GDPD1, GDPD5, GDPGP1, GEM, GEMIN2, GEMIN4, GEMIN5, GEMIN6,
GEMIN7, GEMIN8, GEN1, GET1, GET3, GET4, GFAP, GFER, GFI1, GFI1B, GFM1, GFM2, GFOD1, GFOD2, GFPT1, GFRA3, GFUS, GFY, GGA1, GGA2, GGA3, GGACT, GGCT, GGCX, GGH,
GGN, GGNBP2, GGPS1, GGT1, GGT7, GHDC, GHITM, GHRHR, GHRL, GID4, GID8, GIGYF1, GIGYF2, GIMAP8, GIMD1, GIN1, GINM1, GINS1, GINS2, GINS3, GINS4, GIPC1, GIPC2, GIPR, GIT1,
GIT2, GJA3, GJC3, GK, GK5, GKAP1, GLA, GLB1, GLB1L, GLB1L3, GLCCI1, GLCE, GLDC, GLE1, GLG1, GLI1, GLI2, GLI4, GLIPR1, GLIPR1L1, GLIPR1L2, GLIPR2, GLIS1, GLIS2, GLMN,
GLMP, GLO1, GLOD4, GLOD5, GLRA1, GLRA3, GLRX, GLRX2, GLRX3, GLRX5, GLS, GLS2, GLT6D1, GLT8D1, GLT8D2, GLTP, GLTPD2, GLUD1, GLUD2, GLUL, GLYATL1, GLYCTK, GLYR1, GM2A, GMCL1,
GMDS, GMEB1, GMEB2, GMFB, GMFG, GMIP, GMNC, GMNN, GMPPA, GMPPB, GMPR, GMPR2, GMPS, GNA11, GNA12, GNA13, GNAI2, GNAI3, GNAL, GNAO1, GNAQ, GNAS, GNAT2, GNAZ, GNB1,
GNB1L, GNB2, GNB4, GNB5, GNE, GNG10, GNG2, GNG3, GNG4, GNG5, GNG7, GNGT2, GNL1, GNL2, GNL3, GNL3L, GNPAT, GNPDA1, GNPDA2, GNPNAT1, GNPTAB, GNPTG, GNS, GOLGA1, GOLGA2,
GOLGA3, GOLGA4, GOLGA5, GOLGA6L6, GOLGA7, GOLGA7B, GOLGA8A, GOLGA8B, GOLGB1, GOLIM4, GOLM1, GOLM2, GOLPH3, GOLPH3L, GOLT1B, GON4L, GON7, GOPC, GORAB, GORASP1, GORASP2, GOSR1, GOSR2, GOT1, GOT2,
GP1BA, GP1BB, GP2, GP6, GPA33, GPAA1, GPALPP1, GPAM, GPANK1, GPAT3, GPAT4, GPATCH11, GPATCH2L, GPATCH3, GPATCH4, GPATCH8, GPBP1, GPBP1L1, GPC1, GPC2, GPC5, GPC6, GPCPD1, GPD1L, GPD2,
GPER1, GPHN, GPHRA, GPHRB, GPI, GPIHBP1, GPKOW, GPLD1, GPN1, GPN2, GPN3, GPNMB, GPR107, GPR108, GPR132, GPR137, GPR137B, GPR137C, GPR141, GPR146, GPR148, GPR15, GPR153, GPR155, GPR156,
GPR157, GPR158, GPR160, GPR162, GPR17, GPR171, GPR174, GPR176, GPR18, GPR180, GPR183, GPR19, GPR20, GPR21, GPR3, GPR35, GPR37, GPR37L1, GPR55, GPR6, GPR62, GPR82, GPR83, GPR84, GPR85,
GPR88, GPRASP1, GPRASP3, GPRC5B, GPRC5C, GPRIN1, GPS1, GPS2, GPSM1, GPSM2, GPSM3, GPT, GPT2, GPX2, GPX4, GPX5, GRAMD1A, GRAMD1B, GRAMD1C, GRAMD2B, GRAMD4, GRAP2, GRB2, GRB7, GREB1,
GRHL1, GRHL3, GRHPR, GRIA1, GRIA2, GRIFIN, GRIK1, GRIK4, GRIN1, GRIN2A, GRIN3B, GRINA, GRIPAP1, GRK2, GRK3, GRK4, GRK5, GRK6, GRM1, GRM2, GRM7, GRN, GRPEL1, GRPEL2, GRPR,
GRSF1, GRWD1, GSAP, GSDMA, GSDMD, GSDME, GSE1, GSK3A, GSK3B, GSKIP, GSN, GSPT1, GSPT2, GSR, GSS, GSTA4, GSTCD, GSTK1, GSTM2, GSTM3, GSTM4, GSTO1, GSTO2, GSTP1, GSTZ1,
GSX1, GTF2A1, GTF2A2, GTF2B, GTF2E1, GTF2E2, GTF2F1, GTF2F2, GTF2H1, GTF2H2C, GTF2H3, GTF2H4, GTF2H5, GTF2I, GTF2IRD1, GTF3A, GTF3C1, GTF3C2, GTF3C3, GTF3C4, GTF3C5, GTF3C6, GTPBP1, GTPBP10, GTPBP2,
GTPBP3, GTPBP4, GTPBP6, GTPBP8, GTSE1, GTSF1, GTSF1L, GUCD1, GUCY2C, GUF1, GUK1, GULP1, GUSB, GVQW3, GXYLT1, GXYLT2, GYG1, GYPA, GYPB, GYPC, GYPE, GYS1, GZF1, GZMB, GZMM,
H1-0, H1-10, H1-2, H1-3, H1-4, H1-5, H2AC11, H2AC12, H2AC14, H2AC18, H2AC20, H2AC21, H2AC25, H2AC4, H2AC6, H2AC7, H2AJ, H2AX, H2AZ1, H2AZ2, H2BC11, H2BC12, H2BC13, H2BC14, H2BC15,
H2BC17, H2BC18, H2BC21, H2BC26, H2BC3, H2BC4, H2BC5, H2BC9, H2BW2, H3-3A, H3C1, H4C1, H6PD, HAAO, HABP4, HACD1, HACD2, HACD3, HACE1, HACL1, HACL2, HADH, HADHA, HAGH, HAGHL,
HAL, HAMP, HAND2, HAPLN3, HAPSTR1, HARBI1, HARS1, HARS2, HAS1, HAS3, HASPIN, HAT1, HAUS1, HAUS2, HAUS3, HAUS4, HAUS5, HAUS6, HAUS7, HAUS8, HAVCR2, HAX1, HBE1, HBEGF, HBG2,
HBP1, HBQ1, HBS1L, HCCS, HCFC1, HCFC1R1, HCFC2, HCLS1, HCN3, HCRTR1, HCST, HDAC1, HDAC10, HDAC11, HDAC2, HDAC3, HDAC4, HDAC5, HDAC6, HDAC7, HDAC8, HDAC9, HDDC3, HDGF, HDGFL2,
HDGFL3, HDHD2, HDHD5, HDIP1, HDLBP, HDX, HEATR1, HEATR3, HEATR5A, HEATR5B, HEBP1, HEBP2, HECA, HECTD1, HECTD2, HECTD3, HECTD4, HECW2, HEG1, HELB, HELQ, HELZ, HELZ2, HEMGN, HEMK1,
HEMK2, HENMT1, HEPACAM2, HEPH, HERC1, HERC3, HERC4, HERC5, HERPUD1, HERPUD2, HES1, HES2, HES4, HES7, HESX1, HEXA, HEXB, HEXD, HEXIM1, HEXIM2, HEY1, HEY2, HEYL, HFM1, HGD,
HGFAC, HGH1, HGS, HGSNAT, HHATL, HHEX, HHIP, HHLA2, HIBADH, HIBCH, HIC1, HID1, HIF1A, HIF1AN, HIGD1A, HIGD2A, HIGD2B, HIKESHI, HILPDA, HINFP, HINT1, HINT2, HINT3, HIP1, HIP1R,
HIPK1, HIPK2, HIPK3, HIRA, HIRIP3, HIVEP1, HIVEP2, HIVEP3, HJURP, HJV, HK1, HK2, HLA-A, HLA-B, HLA-C, HLA-DMA, HLA-DMB, HLA-DOA, HLA-DOB, HLA-DPA1, HLA-DPB1, HLA-DQA1, HLA-DRA, HLA-DRB1, HLA-F,
HLCS, HLF, HLTF, HLX, HM13, HMBOX1, HMBS, HMCES, HMG20A, HMG20B, HMGA1, HMGB1, HMGB2, HMGB3, HMGCL, HMGCR, HMGCS1, HMGN1, HMGN2, HMGN3, HMGN4, HMGN5, HMGXB3, HMGXB4, HMMR,
HMOX1, HMOX2, HMSD, HMX3, HNF1A, HNF1B, HNF4G, HNMT, HNRNPA0, HNRNPA1, HNRNPA2B1, HNRNPA3, HNRNPAB, HNRNPC, HNRNPD, HNRNPDL, HNRNPF, HNRNPH1, HNRNPH2, HNRNPH3, HNRNPK, HNRNPL, HNRNPLL, HNRNPM, HNRNPR,
HNRNPU, HNRNPUL1, HNRNPUL2, HNRNPUL2-BSCL2, HOMER1, HOMER2, HOMER3, HOMEZ, HOOK1, HOOK2, HOOK3, HOPX, HOXA1, HOXA6, HOXB2, HOXB3, HOXB4, HOXB5, HOXB6, HOXB8, HOXB9, HOXC10, HOXC13, HOXC6, HOXC9,
HOXD8, HP, HP1BP3, HPCA, HPCAL1, HPD, HPDL, HPF1, HPGD, HPN, HPR, HPRT1, HPS1, HPS3, HPS4, HPS5, HPS6, HPX, HR, HRAS, HRC, HRH1, HRH3, HROB, HS1BP3,
HS2ST1, HS3ST2, HS3ST3A1, HS3ST3B1, HS6ST1, HSBP1, HSBP1L1, HSCB, HSD11B1L, HSD11B2, HSD17B10, HSD17B11, HSD17B12, HSD17B14, HSD17B2, HSD17B4, HSD17B6, HSD17B7, HSD17B8, HSD3B7, HSDL1, HSDL2, HSF1, HSF2, HSF2BP,
HSF4, HSH2D, HSP90AA1, HSP90AB1, HSP90B1, HSPA13, HSPA14, HSPA1A, HSPA1B, HSPA1L, HSPA2, HSPA4, HSPA4L, HSPA5, HSPA6, HSPA8, HSPA9, HSPB1, HSPB6, HSPB8, HSPB9, HSPBAP1, HSPBP1, HSPD1, HSPE1,
HSPE1-MOB4, HSPG2, HSPH1, HTATIP2, HTATSF1, HTD2, HTR2B, HTR5A, HTRA2, HTT, HUS1, HUS1B, HUWE1, HYAL3, HYCC1, HYCC2, HYI, HYKK, HYOU1, HYPK, IAH1, IARS1, IARS2, IBA57, IBTK,
ICA1, ICA1L, ICAM1, ICAM2, ICAM3, ICAM5, ICE1, ICE2, ICMT, ID1, ID2, ID3, IDE, IDH1, IDH2, IDH3A, IDH3B, IDH3G, IDI1, IDNK, IDS, IDUA, IER2, IER3, IER3IP1,
IER5, IER5L, IFFO1, IFFO2, IFI16, IFI27L1, IFI27L2, IFI30, IFI35, IFI6, IFIH1, IFIT5, IFITM3, IFNAR1, IFNAR2, IFNGR1, IFNGR2, IFNLR1, IFRD1, IFRD2, IFT122, IFT140, IFT172, IFT20, IFT22,
IFT25, IFT27, IFT38, IFT43, IFT46, IFT52, IFT54, IFT56, IFT57, IFT70A, IFT70B, IFT74, IFT80, IFT81, IFT88, IFTAP, IGBP1, IGDCC4, IGF1, IGF1R, IGF2BP1, IGF2BP2, IGF2BP3, IGF2R, IGFBP1,
IGFBP4, IGFL2, IGFL4, IGFLR1, IGHD3-10, IGHD3-9, IGHD5-12, IGHJ5, IGHJ6, IGHMBP2, IGHV3-21, IGKV4-1, IGKV6D-41, IGLJ3, IGLV1-36, IGLV1-40, IGLV1-47, IGLV1-51, IGLV10-54, IGLV11-55, IGLV2-23, IGLV2-33, IGLV3-10, IGLV3-12, IGLV3-16,
IGLV3-19, IGLV3-21, IGLV3-32, IGLV4-69, IGLV6-57, IGLV9-49, IGSF22, IGSF23, IGSF3, IGSF8, IGSF9, IK, IKBIP, IKBKB, IKBKE, IKBKG, IKZF1, IKZF2, IKZF3, IKZF4, IKZF5, IL10RA, IL10RB, IL11, IL11RA,
IL12A, IL12B, IL12RB1, IL13RA1, IL15, IL16, IL17A, IL17C, IL17D, IL17F, IL17RA, IL17RC, IL18BP, IL18R1, IL18RAP, IL19, IL1A, IL1R1, IL1RAPL2, IL1RN, IL2, IL20, IL21R, IL23A, IL23R,
IL2RB, IL2RG, IL32, IL34, IL40, IL4I1, IL4R, IL5, IL5RA, IL6R, IL6ST, IL7, IL7R, IL9R, ILDR1, ILDR2, ILF2, ILF3, ILK, ILKAP, ILRUN, IMMP1L, IMMP2L, IMMT, IMP3,
IMP4, IMPA1, IMPA2, IMPACT, IMPDH1, IMPDH2, IMPG1, INAFM1, INAFM2, INAVA, INCA1, INCENP, INF2, ING1, ING2, ING3, ING4, ING5, INHA, INHBE, INIP, INKA1, INKA2, INO80, INO80B,
INO80B-WBP1, INO80C, INO80D, INO80E, INPP1, INPP4A, INPP5A, INPP5B, INPP5D, INPP5E, INPP5F, INPP5J, INPP5K, INPPL1, INSIG1, INSIG2, INSL6, INSR, INSYN2B, INTS1, INTS10, INTS11, INTS12, INTS13, INTS14,
INTS15, INTS2, INTS3, INTS4, INTS5, INTS6, INTS6L, INTS7, INTS8, INTS9, INTU, INVS, IP6K1, IP6K2, IPMK, IPO11, IPO13, IPO4, IPO5, IPO7, IPO8, IPO9, IPPK, IQANK1, IQCB1,
IQCC, IQCE, IQCH, IQCK, IQCN, IQGAP1, IQGAP2, IQGAP3, IQSEC1, IQUB, IRAG2, IRAK1, IRAK1BP1, IRAK2, IRAK4, IREB2, IRF1, IRF2, IRF2BP1, IRF2BP2, IRF2BPL, IRF3, IRF4, IRF5, IRF6,
IRF7, IRF8, IRGC, IRGQ, IRS1, IRS2, IRX3, IRX4, IRX5, ISCA1, ISCA2, ISCU, ISG15, ISG20, ISG20L2, ISL1, ISL2, ISLR2, ISM1, ISOC1, ISOC2, IST1, ISX, ISY1, ISYNA1,
ITCH, ITFG1, ITFG2, ITGA2B, ITGA3, ITGA4, ITGA7, ITGA9, ITGAE, ITGAL, ITGAV, ITGAX, ITGB1, ITGB1BP1, ITGB2, ITGB3, ITGB3BP, ITGB4, ITGB5, ITGB7, ITGB8, ITIH1, ITIH2, ITIH4, ITK,
ITLN2, ITM2A, ITPK1, ITPKA, ITPKB, ITPKC, ITPR1, ITPR2, ITPR3, ITPRID2, ITPRIP, ITPRIPL1, ITPRIPL2, ITSN1, ITSN2, IVD, IVL, IVNS1ABP, IWS1, IYD, IZUMO1, IZUMO2, IZUMO4, JADE1, JADE2,
JADE3, JAG1, JAG2, JAGN1, JAK1, JAK2, JAK3, JAKMIP1, JAM2, JAML, JARID2, JAZF1, JCHAIN, JDP2, JKAMP, JMJD1C, JMJD4, JMJD6, JMJD7, JMJD8, JMY, JOSD1, JOSD2, JPT2, JRK,
JRKL, JSRP1, JTB, JUN, JUNB, JUND, JUP, KALRN, KANK1, KANK2, KANK3, KANSL1, KANSL1L, KANSL2, KANSL3, KANTR, KARS1, KASH5, KAT14, KAT2A, KAT2B, KAT5, KAT6A, KAT6B, KAT7,
KAT8, KATNA1, KATNAL1, KATNAL2, KATNB1, KATNBL1, KATNIP, KAZALD1, KAZN, KBTBD2, KBTBD3, KBTBD4, KBTBD6, KBTBD7, KBTBD8, KCMF1, KCNA2, KCNA4, KCNA6, KCNA7, KCNAB1, KCNAB2, KCNAB3, KCNB1, KCNC3,
KCNC4, KCND1, KCND2, KCNG1, KCNG3, KCNH1, KCNH2, KCNH4, KCNH5, KCNH6, KCNH7, KCNH8, KCNIP2, KCNJ11, KCNJ16, KCNJ4, KCNJ6, KCNJ8, KCNK1, KCNK12, KCNK13, KCNK15, KCNK5, KCNMB3, KCNN3,
KCNN4, KCNQ2, KCNQ4, KCNQ5, KCNS2, KCNT1, KCP, KCTD10, KCTD11, KCTD14, KCTD15, KCTD16, KCTD17, KCTD18, KCTD19, KCTD2, KCTD20, KCTD21, KCTD3, KCTD5, KCTD6, KCTD7, KCTD9, KDELR1, KDELR2,
KDELR3, KDF1, KDM1A, KDM1B, KDM2A, KDM2B, KDM3A, KDM3B, KDM4A, KDM4B, KDM4C, KDM4D, KDM5A, KDM5B, KDM5C, KDM6A, KDM6B, KDM7A, KDM8, KDSR, KEAP1, KEL, KGD4, KHDC1, KHDC4,
KHDRBS1, KHK, KHNYN, KHSRP, KIAA0040, KIAA0232, KIAA0319, KIAA0319L, KIAA0408, KIAA0513, KIAA0586, KIAA0753, KIAA0825, KIAA0930, KIAA1143, KIAA1191, KIAA1217, KIAA1328, KIAA1549, KIAA1586, KIAA1614, KIAA1958, KIAA2013, KICS2, KIDINS220,
KIF11, KIF13A, KIF13B, KIF14, KIF15, KIF16B, KIF17, KIF18A, KIF18B, KIF1A, KIF1B, KIF1C, KIF20A, KIF20B, KIF21A, KIF21B, KIF22, KIF23, KIF26B, KIF27, KIF2A, KIF2C, KIF3B, KIF3C, KIF4A,
KIF5A, KIF5B, KIF5C, KIF7, KIF9, KIFAP3, KIFBP, KIFC1, KIFC2, KIFC3, KIN, KIR3DX1, KIRREL2, KIRREL3, KISS1R, KIZ, KLB, KLC1, KLC2, KLC4, KLF1, KLF10, KLF11, KLF13, KLF14,
KLF15, KLF16, KLF2, KLF3, KLF4, KLF6, KLF7, KLHDC1, KLHDC10, KLHDC2, KLHDC3, KLHDC4, KLHDC7B, KLHDC8A, KLHDC8B, KLHDC9, KLHL11, KLHL12, KLHL17, KLHL18, KLHL2, KLHL20, KLHL21, KLHL22, KLHL23,
KLHL24, KLHL25, KLHL26, KLHL27, KLHL28, KLHL29, KLHL32, KLHL36, KLHL4, KLHL40, KLHL42, KLHL5, KLHL6, KLHL7, KLHL9, KLK1, KLK12, KLK15, KLK2, KLK7, KLK8, KLLN, KLRC4, KLRC4-KLRK1, KLRD1,
KLRG1, KLRK1, KMO, KMT2A, KMT2B, KMT2C, KMT2D, KMT2E, KMT5A, KMT5B, KMT5C, KNDC1, KNL1, KNOP1, KNSTRN, KNTC1, KPNA1, KPNA2, KPNA3, KPNA4, KPNA5, KPNA6, KPNA7, KPNB1, KPTN,
KRABD1, KRABD2, KRABD3, KRABD5, KRAS, KRCC1, KREMEN1, KREMEN2, KRI1, KRIT1, KRR1, KRT10, KRT10-AS1, KRT13, KRT15, KRT18, KRT19, KRT28, KRT3, KRT79, KRT8, KRTAP10-5, KRTAP10-6, KRTAP2-3, KRTAP2-4,
KRTAP3-1, KRTAP5-10, KRTAP5-5, KRTCAP2, KRTCAP3, KRTDAP, KSR1, KTI12, KTN1, KXD1, KYAT1, KYAT3, L1CAM, L2HGDH, L3HYPDH, L3MBTL1, L3MBTL2, L3MBTL3, LACC1, LACTB, LACTB2, LACTBL1, LAGE3, LAIR1, LAMA5,
LAMB2, LAMB3, LAMC1, LAMP1, LAMP2, LAMTOR1, LAMTOR2, LAMTOR3, LAMTOR4, LAMTOR5, LANCL1, LANCL2, LAP3, LAPTM4A, LAPTM4B, LAPTM5, LARGE1, LARP1, LARP1B, LARP4, LARP4B, LARP7, LARS1, LARS2, LAS1L,
LASP1, LASP1NB, LATS1, LATS2, LAX1, LBH, LBHD1, LBR, LBX2, LCA5, LCA5L, LCK, LCLAT1, LCMT1, LCMT2, LCN12, LCN15, LCN2, LCN8, LCNL1, LCOR, LCORL, LCP1, LCTL, LDAH,
LDB1, LDHA, LDHB, LDHC, LDLR, LDLRAD1, LDLRAD4, LDLRAP1, LEAP2, LEF1, LEKR1, LEMD2, LEMD3, LENG1, LENG8, LEO1, LEPR, LEPROT, LEPROTL1, LETM1, LETM2, LETMD1, LFNG, LGALS1, LGALS12,
LGALS3BP, LGALS8, LGI4, LGMN, LGR4, LGR5, LGR6, LHB, LHFPL1, LHFPL2, LHFPL4, LHFPL5, LHPP, LHX1, LHX2, LHX3, LHX4, LHX6, LIAS, LIAT1, LIG1, LIG3, LIG4, LILRA1, LILRA2,
LILRB1, LILRB3, LILRB4, LIMA1, LIMD1, LIMD2, LIME1, LIMK2, LIMS1, LIN28A, LIN28B, LIN37, LIN52, LIN54, LIN7B, LIN7C, LIN9, LINC02694, LINC02898, LINC03040, LINGO1, LINS1, LIPA, LIPE, LIPG,
LIPH, LIPT1, LIPT2, LITAF, LIX1L, LLGL1, LLGL2, LLPH, LMAN1L, LMAN2, LMAN2L, LMBR1, LMBR1L, LMBRD1, LMBRD2, LMCD1, LMF2, LMLN, LMNA, LMNB1, LMNB2, LMNTD2, LMO1, LMO2, LMO4,
LMO7, LMOD1, LMTK1, LMTK2, LMTK3, LNP1, LNPEP, LNPK, LNX1, LNX2, LOC102723971, LOC102724159, LOC102724594, LOC112694756, LOC402624, LOC441493, LOC730098, LONP1, LONP2, LONRF1, LONRF3, LOX, LOXL3, LPAR2, LPAR6,
LPCAT1, LPCAT2, LPCAT3, LPCAT4, LPGAT1, LPIN1, LPIN2, LPIN3, LPP, LPXN, LRAT, LRBA, LRCH1, LRCH3, LRCH4, LRFN4, LRGUK, LRIF1, LRIG1, LRIG2, LRIG3, LRMDA, LRP1, LRP10, LRP11,
LRP12, LRP2, LRP2BP, LRP3, LRP4, LRP5, LRP5L, LRP6, LRP8, LRPAP1, LRPPRC, LRR1, LRRC14, LRRC14B, LRRC20, LRRC23, LRRC24, LRRC25, LRRC27, LRRC28, LRRC3, LRRC32, LRRC34, LRRC36, LRRC37A3,
LRRC37B, LRRC3C, LRRC4, LRRC40, LRRC41, LRRC42, LRRC43, LRRC45, LRRC46, LRRC47, LRRC49, LRRC56, LRRC57, LRRC58, LRRC59, LRRC61, LRRC63, LRRC7, LRRC71, LRRC74B, LRRC75B, LRRC8A, LRRC8B, LRRC8C, LRRC8D,
LRRC8E, LRRCC1, LRRD1, LRRFIP1, LRRFIP2, LRRIQ3, LRRK1, LRRK2, LRRN4, LRRTM2, LRRTM3, LRSAM1, LRTOMT, LRWD1, LSAMP, LSG1, LSM1, LSM10, LSM11, LSM12, LSM14A, LSM14B, LSM2, LSM3, LSM4,
LSM5, LSM6, LSM7, LSM8, LSMEM1, LSP1, LSR, LSS, LST1, LTA4H, LTAP1, LTB4R2, LTBP1, LTBP2, LTBP3, LTBP4, LTBR, LTF, LTK, LTN1, LTO1, LTV1, LUC7L, LUC7L2, LUC7L3,
LURAP1, LUZP1, LXN, LY6G5C, LY6K, LY75, LY86, LY9, LY96, LYAR, LYL1, LYN, LYNX1, LYPD4, LYPD5, LYPLA1, LYPLA2, LYPLAL1, LYRM1, LYRM2, LYRM4, LYRM7, LYRM9, LYSET, LYSMD1,
LYSMD2, LYSMD3, LYST, LYZ, LYZL2, LZIC, LZTFL1, LZTR1, LZTS2, LZTS3, M6PR, MAB21L3, MAB21L4, MACC1, MACF1, MACIR, MACO1, MACROD1, MACROH2A1, MAD1L1, MAD2L1, MAD2L1BP, MAD2L2, MADCAM1, MADD,
MAEA, MAEL, MAF, MAF1, MAFA, MAFB, MAFF, MAFG, MAFK, MAG, MAGEA1, MAGEA12, MAGEA4, MAGEA8, MAGEB1, MAGEB2, MAGEC1, MAGEC2, MAGED1, MAGEF1, MAGEH1, MAGI1, MAGI3, MAGIX, MAGOH,
MAGOHB, MAGT1, MAIP1, MAJIN, MAK, MAK16, MALSU1, MALT1, MAMDC2, MAMDC4, MAML1, MAML2, MAML3, MAMLD1, MAMSTR, MAN1A1, MAN1A2, MAN1B1, MAN1C1, MAN2A1, MAN2A2, MAN2B2, MAN2C1, MANBAL, MANEA,
MANEAL, MANF, MAOA, MAOB, MAP1A, MAP1B, MAP1LC3A, MAP1LC3B, MAP1LC3B2, MAP1S, MAP2K1, MAP2K2, MAP2K3, MAP2K4, MAP2K5, MAP2K6, MAP2K7, MAP3K1, MAP3K10, MAP3K11, MAP3K12, MAP3K13, MAP3K14, MAP3K2, MAP3K20,
MAP3K21, MAP3K3, MAP3K4, MAP3K5, MAP3K6, MAP3K7, MAP3K8, MAP3K9, MAP4, MAP4K1, MAP4K2, MAP4K3, MAP4K4, MAP4K5, MAP7D1, MAP9, MAPDA, MAPK1, MAPK10, MAPK11, MAPK13, MAPK14, MAPK1IP1L, MAPK3, MAPK6,
MAPK7, MAPK8, MAPK8IP1, MAPK8IP2, MAPK8IP3, MAPK9, MAPKAP1, MAPKAPK2, MAPKAPK3, MAPKAPK5, MAPKBP1, MAPRE1, MAPRE2, MAPRE3, MAPT, MARCHF10, MARCHF2, MARCHF3, MARCHF4, MARCHF5, MARCHF6, MARCHF7, MARCHF8, MARCHF9, MARCKS,
MARCKSL1, MARF1, MARK2, MARK3, MARK4, MARS1, MARS2, MASP1, MASP2, MAST1, MAST2, MAST3, MAST4, MASTL, MAT2A, MAT2B, MATCAP1, MATCAP2, MATK, MATN1, MATN3, MATR3, MAU2, MAVS, MAX,
MAZ, MB21D2, MBD1, MBD2, MBD3, MBD3L1, MBD4, MBD5, MBD6, MBIP, MBL2, MBLAC2, MBNL1, MBNL2, MBNL3, MBOAT1, MBOAT2, MBOAT7, MBP, MBTD1, MBTPS1, MBTPS2, MC1R, MC2R, MC5R,
MCAM, MCAT, MCC, MCCC1, MCCC2, MCEE, MCEMP1, MCF2L, MCF2L2, MCFD2, MCIDAS, MCL1, MCM10, MCM2, MCM3, MCM3AP, MCM4, MCM5, MCM6, MCM7, MCM8, MCM9, MCMBP, MCMDC2, MCOLN1,
MCOLN3, MCPH1, MCRIP1, MCRIP2, MCRS1, MCTP1, MCTP2, MCTS1, MCU, MCUB, MCUR1, MDC1, MDH1, MDH1B, MDH2, MDK, MDM2, MDM4, MDN1, MDP1, ME1, ME2, ME3, MEA1, MEAF6,
MECOM, MECP2, MECR, MED1, MED10, MED11, MED13, MED13L, MED14, MED15, MED16, MED17, MED18, MED19, MED20, MED21, MED22, MED23, MED24, MED25, MED26, MED27, MED28, MED29, MED30,
MED31, MED4, MED6, MED7, MED8, MED9, MEF2A, MEF2B, MEF2C, MEF2D, MEGF8, MEGF9, MEI1, MEIG1, MEIOB, MEIOSIN, MEIS1, MEIS2, MEIS3, MELK, MELTF, MEMO1, MEN1, MEP1A, MEPCE,
MERTK, MESD, MESP2, MEST, MET, METAP1, METAP2, METRN, METRNL, METTL1, METTL13, METTL14, METTL15, METTL16, METTL17, METTL18, METTL21A, METTL22, METTL23, METTL25, METTL25B, METTL26, METTL27, METTL2A, METTL2B,
METTL3, METTL4, METTL5, METTL6, METTL8, METTL9, MEX3A, MEX3B, MEX3C, MEX3D, MFAP1, MFAP3, MFAP3L, MFF, MFGE8, MFHAS1, MFN1, MFN2, MFNG, MFSD1, MFSD11, MFSD12, MFSD2B, MFSD6, MFSD8,
MGA, MGAT1, MGAT2, MGAT3, MGAT4B, MGAT5, MGAT5B, MGLL, MGME1, MGRN1, MGST2, MGST3, MIA2, MIA3, MIB1, MIB2, MICAL2, MICAL3, MICALL1, MICALL2, MICB, MICOS10, MICOS10-NBL1, MICOS13, MICU1,
MICU2, MICU3, MID1IP1, MIDEAS, MIDN, MIEF1, MIEF2, MIEN1, MIER1, MIER2, MIF, MIF4GD, MIGA1, MIGA2, MIIP, MILR1, MIMS1, MINDY1, MINDY2, MINDY3, MINDY4, MINK1, MINPP1, MIOS, MIPEP,
MIPOL1, MIR9-1HG, MIS12, MIS18A, MIS18BP1, MISFA, MISO1, MITD1, MITF, MIX23, MKI67, MKKS, MKLN1, MKNK1, MKNK2, MKRN1, MKRN2, MKRN2OS, MKRN3, MKS1, MLC1, MLEC, MLF1, MLF2, MLH1,
MLH3, MLIP, MLKL, MLLT1, MLLT10, MLLT11, MLLT3, MLLT6, MLST8, MLX, MLXIP, MLXIPL, MLYCD, MMAB, MMACHC, MMADHC, MMD, MME, MMEL1, MMGT1, MMP11, MMP15, MMP17, MMP19, MMP23B,
MMP24OS, MMP9, MMRN2, MMS19, MMS22L, MMUT, MNAT1, MND1, MNDA, MNMIP1, MNS1, MNT, MNX1, MOAP1, MOB1A, MOB1B, MOB3A, MOB3B, MOB3C, MOB4, MOCOS, MOCS1, MOCS2, MOCS3, MOGAT2,
MOGAT3, MOGS, MOK, MON1A, MON1B, MON2, MORC1, MORC2, MORC3, MORF4L1, MORF4L2, MORN1, MORN2, MORN3, MORN4, MORN5, MOSPD1, MOSPD2, MOSPD3, MOV10, MOV10L1, MPC1, MPC2, MPDU1, MPDZ,
MPG, MPHOSPH10, MPHOSPH6, MPHOSPH8, MPHOSPH9, MPI, MPIG6B, MPLKIP, MPND, MPO, MPP1, MPP2, MPP3, MPP7, MPPE1, MPRIP, MPST, MPV17, MPV17L2, MPZ, MPZL1, MPZL3, MR1, MRAS, MRC2,
MRE11, MREG, MRFAP1, MRFAP1L1, MRGBP, MRGPRF, MRI1, MRM1, MRM2, MRM3, MRNIP, MROH1, MROH6, MROH8, MRPL1, MRPL10, MRPL11, MRPL12, MRPL13, MRPL14, MRPL15, MRPL16, MRPL17, MRPL18, MRPL19,
MRPL2, MRPL20, MRPL21, MRPL22, MRPL24, MRPL27, MRPL28, MRPL3, MRPL30, MRPL32, MRPL33, MRPL35, MRPL36, MRPL37, MRPL38, MRPL39, MRPL4, MRPL40, MRPL41, MRPL42, MRPL43, MRPL44, MRPL45, MRPL46, MRPL47,
MRPL48, MRPL49, MRPL50, MRPL51, MRPL52, MRPL53, MRPL54, MRPL55, MRPL57, MRPL58, MRPL9, MRPS10, MRPS11, MRPS12, MRPS14, MRPS15, MRPS16, MRPS17, MRPS18A, MRPS18B, MRPS18C, MRPS2, MRPS21, MRPS22, MRPS23,
MRPS24, MRPS25, MRPS26, MRPS27, MRPS28, MRPS30, MRPS31, MRPS33, MRPS34, MRPS35, MRPS5, MRPS6, MRPS7, MRPS9, MRRF, MRS2, MRTFA, MRTFB, MRTO4, MS4A1, MS4A13, MS4A14, MS4A3, MS4A6A, MS4A7
